cyclophosphamide
Homo sapiens, Harmonizome dataset GeneRIF Biological Term Annotations

A phosphorodiamide that is 1,3,2-oxazaphosphinan-2-amine 2-oxide substituted by two 2-chloroethyl groups at the amino nitrogen atom. (Chemical Entities of Biological Interest Ontology, CHEBI_4027)

Set type: biological term
Association: gene-biological term associations from literature-supported statements describing functions of genes
Measurement: association by literature curation

Genes (27):
- IRF4 (interferon regulatory factor 4)
- AMH (anti-Mullerian hormone)
- ERBB2 (erb-b2 receptor tyrosine kinase 2)
- CTSL (cathepsin L)
- CYP2C19 (cytochrome P450 family 2 subfamily C member 19)
- KDR (kinase insert domain receptor)
- GSTA2 (glutathione S-transferase alpha 2)
- A2M (alpha-2-macroglobulin)
- GSTP1 (glutathione S-transferase pi 1)
- BAX (BCL2 associated X, apoptosis regulator)
- BCL6 (BCL6 transcription repressor)
- GSTM1 (glutathione S-transferase mu 1)
- LPL (lipoprotein lipase)
- ABCB1 (ATP binding cassette subfamily B member 1)
- MSLN (mesothelin)
- SOD2 (superoxide dismutase 2)
- VEGFA (vascular endothelial growth factor A)
- ABCC4 (ATP binding cassette subfamily C member 4 (PEL blood group))
- MME (membrane metalloendopeptidase)
- ADAM29 (ADAM metallopeptidase domain 29)
- GSTT1 (glutathione S-transferase theta 1)
- SFN (stratifin)
- CD40 (CD40 molecule)
- BCL2 (BCL2 apoptosis regulator)
- CYP2B6 (cytochrome P450 family 2 subfamily B member 6)
- IL1A (interleukin 1 alpha)
- IGH (immunoglobulin heavy locus)
